# syndromic microphthalmia 1

Organism: Mus musculus
Source: Alliance of Genome Resources disease annotations
Evidence codes: IEA electronic annotation

A syndromic microphthalmia characterized by unilateral or bilateral microphthalmia or anophthalmia and defects in the skeletal and genitourinary system that has material basis in mutation in the NAA10 gene on chromosome Xq28.

Associated genes (2):
- Bcor (BCL6 interacting corepressor): implicated via orthology, IEA based on BCOR (Hsa)
- Naa10 (N(alpha)-acetyltransferase 10, NatA catalytic subunit): implicated via orthology, IEA based on NAA10 (Hsa)

Identifier: DOID:0111799
Synonyms: ANOP1; anophthalmia - microphthalmia; Lenz dysmorphogenic syndrome; Lenz dysplasia; Lenz microphthalmia; Lenz microphthalmia syndrome
Parent terms: is a syndromic microphthalmia; is a Anophthalmia; is a X-Linked Intellectual Developmental Disorders
